Gene list: PMC2891025__F6
Species: Homo sapiens
Database: Harmonizome dataset PFOCR Pathway Figure Associations 2024
Description: Deep mRNA Sequencing for In Vivo Functional Analysis of Cardiac Transcriptional Regulators: Application to GAq (Pathway Figure Optical Character Recognition, )
Study: PMC2891025
Link: https://pfocr.wikipathways.org/figures/PMC2891025__F6.html
Set type: pathway
Association: protein-pathway associations extracted from figures in published literature
Measurement: association by literature curation

Genes (23):
CKAP4, RCAN1, ITGA9, CORO2B, ENAH, HSPB6, NPPA, PRMT2, COL15A1, MYOM2, NFATC2, LAMB2, NPPB, MEF2C, ACTA1, E2F1, ANKRD1, CASQ2, BTG2, EGFR, NRAP, VCL, ABRA
